# negative regulation of cardiac muscle tissue development

Organism: Sus scrofa
Source: Gene Ontology annotations
Aspect: biological process
Evidence codes: IEA electronic annotation

Any process that stops, prevents, or reduces the frequency, rate or extent of cardiac muscle tissue development.

Genes annotated directly (1):
- FGF3 (fibroblast growth factor 3): involved in, IEA

Identifier: GO:0055026
Synonyms: down regulation of cardiac muscle development; down-regulation of cardiac muscle development; downregulation of cardiac muscle development; negative regulation of heart muscle development
Parent terms: is a negative regulation of striated muscle tissue development; is a regulation of cardiac muscle tissue development
Regulates: negatively regulates cardiac muscle tissue development
